Organism: Homo sapiens
Source: Probes & Drugs

Targets (4):
- RORC (RAR related orphan receptor C): biochemical pActivity 5.72
- RAB9A (RAB9A, member RAS oncogene family): biochemical pActivity 5.7
- AMPC: biochemical pActivity 5.5
- NPC1 (NPC intracellular cholesterol transporter 1): biochemical pActivity 6.0

Compound: PD228467
